Factor: fkh-10 (Fork-head domain-containing protein)
Species: Caenorhabditis elegans
Database: GTRD 18.06
Method: at least one ChIP-seq meta-cluster of the factor in the promoter, -1000 to +100 bp from the transcription start site

Bound genes (1050):
ints-4 F29B9.11 Y82E9BR.3 K10C3.9 mir-5549 rte-3 F01G4.6 dld-1 ant-1.1 H09I01.4 21ur-2354 ser-5 F52D10.7 C14A11.14 B0041.9 lin-35 Y37F4.11 cct-1 K08F11.7 W03C9.9 K02F2.7 ercc-1 T04C10.7 21ur-12970 21ur-14361
tpan-1 nhr-40 C16C2.8 Y76A2B.9 egl-21 R08D7.8 ekl-4 C35C5.18 F40F11.5 mog-4 WBGene00195249 htz-1 Y71H2AL.2 K01A12.8 gfrl-1 vps-32.1 dnbp-1 aprt-1 rab-18 enee-1 R11.t1 cua-1 W01H2.10 F08G2.13 cox-4
F02D10.14 pfd-1 F17C11.12 hmgs-1 C48A7.7 hrpa-1 klp-11 rpl-6 mig-14 Y111B2A.12 H36N01.1 F35C12.6 cpna-5 R04D3.t2 21ur-1867 ints-2 nhr-48 B0041.8 F47B10.8 Y82E9BR.30 rab-7 prel-3 21ur-11125 col-55 mans-2
K04D7.13 F26E4.16 rund-1 pigm-1 ZK994.7 cka-2 R11.t3 ruvb-2 K10D2.5 dnj-28 cebp-1 Y97E10C.1 ifet-1 F31D4.10 eat-16 C06A8.15 Y41D4B.28 F46F2.12 W02B3.3 Y24D9A.9 szy-20 abcf-2 cox-5A myrf-2 C14A11.9
C30C11.14 spd-5 F34H10.4 klc-1 C17H12.10 smrd-1 nspc-17 ZK1320.14 C48A7.11 T02E9.5 rpl-3 K04D7.16 R01H5.t1 ser-4 C23H4.11 M02F4.t2 Y119D3B.12 F29G9.17 bag-1 rbc-2 cmk-1 F11A6.14 npp-8 spgt-1 M7.8
F44E7.9 F15G9.8 mif-3 rpb-11 C55A6.1 mir-5595 F43D9.9 F56F3.11 pbo-1 F49E10.21 F25E5.8 pqn-59 rpl-35 21ur-3666 B0361.4 fic-1 C49F8.10 zfp-1 rpl-15 D1022.11 C34C12.8 C23H3.9 gap-1 C28G1.9 B0403.13
21ur-3037 nduc-2 Y62F5A.12 C18E9.5 eelo-2 21ur-3019 rpl-11.2 T28B11.1 eif-3.C D1005.9 Y38F2AR.16 mrpl-45 21ur-4645 C08G5.9 apb-1 Y41E3.459 sup-9 mrpl-15 C04E7.t1 K09E9.9 C46F11.7 F37F2.2 fbxb-58 hsp-3 cmtr-1
rps-15 hex-3 cccp-1 mir-90 R151.12 F57C7.10 21ur-9144 T10B10.14 icd-2 syf-2 aipl-1 C02F4.5 W02B3.8 lin-53 C05E11.16 acs-19 F28E10.11 F33G12.9 21ur-3824 C24A8.8 B0393.12 W01G7.4 dnj-12 cdgs-1 fbxl-2
K04D7.14 ZC64.6 lin-9 F55A11.11 sdha-1 Y71H9A.6 21ur-8942 cept-2 sec-15 fust-1 T10B5.13 agt-2 Y55F3AR.2 nrsn-1 bli-6 F32B5.7 kin-14 C01B7.12 F29F11.9 F56F3.10 K04D7.15 M03C11.3 cgh-1 F22F7.7 nrde-2
F54C9.17 mir-273 C04E7.7 C46C2.2 rps-15A C15A11.10 C04D8.4 C08F8.13 F55A11.1 pxf-1 B0222.10 cpt-2 atx-2 enu-3.1 Y71F9AM.7 F54E4.13 trm-1 rpl-18A F28E10.12 F26F12.3 C14F11.14 R05H5.3 picc-1 hif-1 seip-1
bris-1 sqd-1 rab-3 F25E5.16 odr-2 cbp-1 21ur-844 unc-42 T10B5.4 F21F12.2 xbp-1 pde-4 F26F4.14 C34E10.10 Y87G2A.18 F25B4.4 T22E5.9 21ur-1058 Y37A1B.333 21ur-12120 twk-48 C28G1.2 tbc-14 jnk-1 Y41E3.7
F29F11.14 ntl-11 C04C11.7 M01H9.6 B0207.7 H01A20.4 timm-23 rpl-12 E02D9.1 F17E5.2 R173.7 T01B10.10 F25B5.3 F40F11.6 21ur-8639 R06C1.4 rsr-1 mlcd-1 hrpk-1 mans-3 C06A8.17 F59C6.15 ntl-2.1 kvs-2 21ur-12090
C29A12.11 frm-3 rgs-1 mtcu-2 T27D1.4 K02A4.t1 F55A11.13 dnj-9 T04C9.1 hrpu-2 F13D11.9 H28G03.8 T10B10.4 K04G7.1 ins-39 21ur-12859 F13D12.11 Y65B4BR.10 F54C9.16 C51E3.12 C56C10.15 Y24D9A.10 tba-2 M106.6 ssp-34
K01G5.10 21ur-6887 ZK470.2 rpl-23 rpl-37A F15A2.8 21ur-14033 Y53F4A.4 spas-1 magu-2 Y105C5A.1268 npr-13 plp-2 K08E5.7 rps-21 pde-2 T13C5.6 F55D10.7 ddp-1 atf-6 F49E10.17 nhr-1 E01G6.9 linc-92 T25C12.7
gpr-158 ify-1 taf-4 T10B10.t1 mir-354 dot-1.1 Y15E3A.13 wshc-2 F40B5.2 F54F2.13 F32A11.1 ZC506.1 21ur-14109 kcc-2 C17C3.23 C29F7.t2 H41C03.3 F33C8.7 C06G3.4 C56G2.16 F15G9.t2 F46C5.4 Y37F4.7 somi-1 H06I04.8
F58A3.6 F09E5.18 F47F2.8 W09G10.t1 cap-2 vps-25 set-21 let-70 atp-1 ivns-1 prp-19 Y47D3A.34 F54C9.12 C09E7.7 21ur-14004 F41D9.t3 unc-31 K11D2.4 Y82E9BR.27 mekk-3 D2021.6 21ur-6580 T28D9.13 mrps-28 ndub-8
cpsf-1 Y73B6BL.29 Y39A1A.21 emb-1 mai-1 tos-1 wip-1 top-2 gpa-7 apt-9 epn-1 serp-1.1 glo-4 C16E9.21 nhr-14 H36N01.4 puf-9 F46H5.2 21ur-6942 K02B9.9 F25D1.10 pinn-1 F46F3.18 21ur-10710 Y69E1A.9
snt-4 F43D9.13 K06A4.2 ugt-50 set-16 bmy-1 21ur-7304 vps-60 F58G11.8 brc-1 ZK892.9 Y39A1A.28 mig-38 ego-2 21ur-12264 iff-2 C18B12.4 tmed-10 trap-2 bop-1 F59C6.19 ttc-7 M176.13 lgc-47 ima-2
T14G11.1 mrps-7 C09G1.2 ddo-2 Y53F4B.11 C15C8.4 hsr-9 F11A6.7 T19C4.20 col-80 21ur-10342 ZK377.14 H01G02.10 vps-51 F29F11.7 zfp-3 nac-3 F29F11.12 gpap-1 K12H4.5 K09E9.10 B0491.6 T24B8.22 cup-14 lec-3
F25H2.4 pdtf-1 C26B2.7 ndua-8 C52E4.8 vps-72 R186.8 W08E12.7 mtx-1 cwn-2 H18N23.2 F16A11.13 usp-4 ZK994.t2 Y41C4A.17 kbp-4 grk-2 C35D10.19 Y39G8B.2 hpr-17 natc-1 ptrn-1 rpl-28 C53C7.t2 F26F2.7
T06C12.16 malt-1 K01F9.2 21ur-7157 rde-4 rpl-14 glr-1 F49E10.12 eel-1 H32C10.95 21ur-8645 T28D9.11 R04D3.t3 mcm-10 zipt-9 F55D10.6 rps-19 F20G2.7 rpsa-1 F08G5.3 C04C11.22 T04C10.8 C30D11.2 C06G1.t1 T28B11.17
K09E9.4 F13D11.13 rgef-1 bet-2 syd-2 R09A8.8 T25C12.5 jmjd-1.2 pqn-51 rpl-42 snr-4 pola-1 Y70D2A.3 21ur-1735 Y57G11C.3 glb-18 21ur-8961 tag-281 pdhk-2 21ur-13616 mrpl-49 21ur-10085 mcrs-1 egl-19 WBGene00017915
nhr-28 Y94H6A.3 smu-1 mig-5 F17C8.10 R151.11 21ur-8195 21ur-7012 Y38H6A.7 K02F2.11 linc-78 cnnm-2 C47E8.4 F08G2.5 ppm-1.A C27C12.4 Y39E4B.6 Y18D10A.3 21ur-14312 B0198.4 F14F9.5 cdc-48.1 Y59A8B.24 lron-13 F09C3.8
M7.15 F29A7.4 acl-1 col-71 F57C7.9 sco-1 W06B11.7 wapl-1 C51F7.3 tim-1 unc-77 F09E5.11 rbf-1 T28D9.1 H09I01.2 zwl-1 fmi-1 Y71G12B.44 C24A8.9 Y37A1B.337 nosr-1 21ur-863 plrg-1 C06A6.14 R03E9.10
D1022.12 T28D6.5 cox-5B F08G5.20 nra-2 21ur-10581 sec-61.B F38E11.9 pab-1 sec-61.G R03E9.6 polh-1 Y69A2AR.37 Y111B2A.34 bath-42 C04C11.18 lin-28 srpa-68 tag-340 F16D3.8 W05E10.16 21ur-13344 usp-39 cal-4 21ur-7597
drr-2 ile-2 F28C10.3 dnj-25 ctf-4 W05E10.8 ppgn-1 sls-2.4 T02E1.2 ilys-4 set-4 hrpf-2 efl-1 R10E11.10 fdx-2 Y49F6B.2 sls-2.8 F31D4.11 Y75B8A.23 Y53F4B.47 rpl-5 meic-1 B0393.10 F33C8.9 idhg-1
T07D10.1 Y87G2A.1 T03F7.14 C51F7.4 larp-1 mdt-19 F13G3.10 Y75B8A.62 C08F8.9 kin-29 sri-5 F26E4.14 H28G03.7 pitr-1 scpl-3 C17C3.22 C18A3.18 mir-62 teg-1 ucr-2.2 nurf-1 acc-1 21ur-14317 F53F10.7 21ur-5153
21ur-3835 thum-1 K02G10.12 syx-5 linc-73 R01H5.2 F46G11.4 R01B10.7 atad-3 F08G5.11 T10B10.11 elof-1 R12H7.6 21ur-11678 W03C9.5 mir-52 Y53F4B.51 cyn-3 T11F1.10 C01G10.7 C46C2.12 cnk-1 rps-4 col-38 C53C7.t1
H01G02.8 LLC1.120 F10F2.15 slc-36.4 F28E10.1 Y41D4B.4 fmil-1 T02E1.9 E01G6.12 K02G10.10 col-72 sls-2.2 haf-3 K02A4.4 Y17G9B.5 R186.3 21ur-10703 sbt-1 tomm-20 21ur-12279 C27C12.1 C35A5.13 spcs-2 pabp-2 C15F1.15
21ur-14666 F54E7.10 smr-1 Y15E3A.8 D1022.14 R09A8.6 F15G9.t1 F02E9.5 F10G8.10 tftc-1 wve-1 egl-30 uggt-1 spe-48 ccz-1 21ur-8056 unc-108 Y71H2AM.20 lias-1 K11H12.12 21ur-11767 ecps-1 atp-2 21ur-7917 F17C11.15
eef-1A.1 C24H12.4 K11H12.8 rps-27A F59C6.18 rbm-39 21ur-3617 anr-20 mcp-1 rbg-1 21ur-6238 dnj-22 mex-1 ZC455.14 21ur-4318 F37F2.4 C06A6.2 C35C5.20 ain-1 cox-6B C52E4.14 Y22D7AR.19 T19C4.10 sor-3 Y105C5A.1272
K02B9.6 C06E1.12 F09E5.3 acy-1 hat-1 T27E9.2 mtcl-1 F35D2.16 hot-1 F28D1.13 rpl-41.2 icd-1 F32D8.13 mboa-5 21ur-13979 hsp-110 Y17G7B.18 eef-1G ahcy-1 21ur-12952 C05B10.19 trap-3 rpr-1 F32E10.10 C35C5.13
F55A11.10 linc-149 cab-1 21ur-9624 F46F3.10 daf-19 cogc-3 zip-2 pghm-1 hrpu-1 T28F4.1 21ur-9682 F57C7.8 nfki-1 rig-5 Y55B1BR.6 C46F11.8 T28B11.14 rps-12 F40F11.3 tasp-1 npp-6 F49E10.15 21ur-8870 lin-18
F22E12.10 21ur-11939 H01G02.9 rpa-2 vha-13 npr-23 lem-2 W06B11.6 C15C8.5 Y43E12A.6 Y54G2A.24 ttll-4 flp-22 H06I04.9 rpl-22 uncp-18 gex-3 drn-1 kin-1 C06A1.9 rpn-11 Y39B6A.43 ceh-38 hsp-60 nhr-142
lin-46 dpm-3 F29F11.13 his-37 mrpl-12 F36G3.3 W03G11.7 klp-13 T07F12.6 pxd-1 F55D10.4 F46F3.14 21ur-13751 cct-7 fbxa-90 C18B12.9 par-2 K09E9.8 egg-5 F54C9.14 M01H9.3 H28G03.2 F25D1.11 Y54G11A.17 rpl-30
ipla-7 epc-1 hsp-90 nspf-1 T27A8.8 mnk-1 Y38H6A.9 clsp-1 F46F3.6 fbxb-85 K11H12.13 F09C8.2 C54E4.10 T26C11.10 tag-280 mrps-21 num-1 F44A2.t1 rps-20 lgc-52 F43D9.12 tent-5 W05E10.12 Y71G12B.37 C18A3.20
rps-3A F59F5.9 F57A10.2 F22F1.3 gmps-1 C55A6.10 ser-2 rps-24 npp-3 sym-3 T01B10.9 unc-73 eef-2 Y38H6A.8 Y38F2AR.14 F52D10.12 rps-23 C37A2.8 dlk-1 F38E11.10 ZC455.t1 21ur-6465 ears-2 srx-125 nhl-2
Y39A1A.22 cert-1 M02F4.t1 21ur-10927 C43F9.14 T04C9.7 ahsa-1 C25A1.18 linc-128 ZC443.3 azin-1 srh-16 W06B11.9 R12G8.1 lin-54 21ur-14806 K02F2.10 T01B10.13 ZC443.8 apl-1 B0491.t1 21ur-15251 daf-16 dnsn-1 T03F7.8
ceh-39 ZK265.10 Y55B1AR.2 ash-2 R11.t2 Y47D3A.1 rpl-7A K08F11.6 F23A7.t1 F54E7.11 scc-2 phm-2 Y49E10.34 ndrr-2 cah-3 F35A5.8 Y53F4B.9 T28B11.18 Y37A1B.332 cct-8 ftt-2 rps-28 21ur-6930 Y43F8C.22 R12H7.7
W05B2.8 unc-76 hsp-1 F57C7.14 AH9.7 mob-2 F22E12.9 swp-1 sre-23 rpl-4 pqbp-1.2 ndk-1 scpr-1 F54E4.10 C28G1.t1 wwp-1 K07D4.2 F56A8.10 K10C3.10 rfc-4 F36A2.9 sls-2.1 R04E5.9 F46B6.16 E01H11.t1
W05E10.9 akap-1 F35D11.3 dpy-23 C03A3.2 sur-7 C02F4.11 dpsm-1 eef-1A.2 C34C12.2 T02E9.28 cox-14 supr-1 R153.9 21ur-409 Y22D7AL.10 21ur-3995 pcn-1 ska-3 21ur-4773 K02A4.9 F35H12.1 WBGene00007663 tag-65 F09C3.7
VM106R.1 F56C3.t1 pqn-39 rpn-3 lin-7 ldh-1 cyc-2.1 lin-59 tub-2 unc-11 T26G10.1 W09C5.9 Y37A1B.336 pkc-2 mrg-1 prp-8 vig-1 W03G11.t1 21ur-5691 rbg-3 otub-2 C52E4.13 gar-2 D2021.5 F48A11.4
